microRNA set: 1810030O07Rik
Species: Mus musculus
Database: miEAA, miRTarBase mature

microRNAs (5):
- mmu-miR-3097-5p
- mmu-miR-3059-5p
- mmu-miR-470-5p
- mmu-miR-686
- mmu-miR-3073a-5p
